Organism: Sus scrofa
Source: Gene Ontology annotations
Aspect: molecular function
Evidence codes: IBA biological aspect of ancestor; IEA electronic annotation

Genes annotated directly (1):
- ADSL (adenylosuccinate lyase): enables, IBA; IEA

GO term: (S)-2-(5-amino-1-(5-phospho-D-ribosyl)imidazole-4-carboxamido) succinate lyase (fumarate-forming) activity
Catalysis of the reaction: (S)-2-(5-amino-1-(5-phospho-D-ribosyl)imidazole-4-carboxamido)succinate = fumarate + 5-amino-1-(5-phospho-D-ribosyl)imidazole-4-carboxamide.
Identifier: GO:0070626
Parent terms: is a amidine-lyase activity
